phosphatidylinositol-3,5-bisphosphate 3-phosphatase activity
Rattus norvegicus, Gene Ontology annotations

Catalysis of the reaction: 1-phosphatidyl-1D-myo-inositol 3,5-bisphosphate + H2O = 1-phosphatidyl-1D-myo-inositol 5-phosphate + phosphate + 2 H+.

Identifier: GO:0052629
Parent terms: is a phosphatidylinositol-3,5-bisphosphate phosphatase activity
Aspect: molecular function
Evidence codes: IBA biological aspect of ancestor; IDA direct assay; IEA electronic annotation; ISO sequence orthology; ISS sequence or structural similarity

Genes annotated directly (10):
- Synj1 (synaptojanin 1): enables, IEA; ISO
- Synj2 (synaptojanin 2): enables, IDA PMID:11498538; IEA
- Mtmr3 (myotubularin related protein 3): enables, IEA; ISS; IBA; ISO
- Mtmr14 (myotubularin related protein 14): enables, IBA; IEA; ISO
- Mtmr4 (myotubularin related protein 4): enables, IEA; ISO
- Mtm1 (myotubularin 1): enables, IEA; ISS; IBA; ISO
- Ptprq (protein tyrosine phosphatase, receptor type, Q): enables, IEA
- Mtmr2 (myotubularin related protein 2): enables, IEA; ISO
- Mtmr1 (myotubularin related protein 1): enables, IBA; ISO
- Mtmr6 (myotubularin related protein 6): enables, IEA; ISS; ISO
